Term: renal tubule
Species: Homo sapiens
Database: TISSUES (Jensen lab), knowledge channel; confidence from 1 to 5
Description: One of the minute, reabsorptive, secretory, and collecting canals, made up of basement membrane lined with epithelium, that form the substance of the kidneys.
Identifier: BTO:0000343
Parent terms: part of nephron
Child terms with annotated genes: renal proximal tubule (16)
Aspect: BrendaTissueOBO

Genes annotated directly: confidence 4, UniProtKB-RC (16):
- GAL3ST1 (galactose-3-O-sulfotransferase 1)
- CHMP6 (charged multivesicular body protein 6)
- WDR77 (WD repeat domain 77)
- WARS2 (tryptophanyl tRNA synthetase 2, mitochondrial)
- EFHB (EF-hand domain family member B)
- CRYZ (crystallin zeta)
- REXO2 (RNA exonuclease 2)
- HIKESHI (heat shock protein nuclear import factor hikeshi)
- POP5 (POP5 ribonuclease P/MRP subunit)
- PLCD4 (phospholipase C delta 4)
- ENO1 (enolase 1)
- FOLR1 (folate receptor alpha)
- METTL1 (methyltransferase 1, tRNA methylguanosine)
- ARSL (arylsulfatase L)
- MR1 (major histocompatibility complex, class I-related)
- WDR83 (WD repeat domain 83)
